# heterochromatin (GO:0000792)

Organism: Caenorhabditis elegans
Source: WormEnrichr library GO Cellular Component AutoRIF Predicted zscore
Set type: genes predicted for the term from their co-expression with genes already linked to it

Genes (200):
hcp-1 ubr-5 lsd-1 lin-35 drsh-1 citk-1 hira-1 let-418 F44E2.7 nasp-2 phf-15 rtfo-1 F13A7.14 lin-65 cyb-1 apc-17 ani-1 xnp-1 pbrm-1 trr-1 dnj-23 ulp-2 ari-1.2 set-1 teg-4
sin-3 mig-14 hasp-1 pig-1 pqe-1 gfl-1 F10E9.3 pcmd-1 C02B10.4 icp-1 mtr-4 atm-1 rnp-6 sftb-1 cec-5 rpb-3 brc-1 snpc-4 mcm-10 capg-1 spr-5 pola-1 rad-50 smrd-1 aspm-1
F57C9.4 hel-1 knl-2 mis-12 unc-59 hcp-6 act-2 jhdm-1 rod-1 ndc-80 efl-1 smc-5 chk-1 ccep-97 nfi-1 F59E12.9 him-1 K04G7.1 attf-2 gldr-2 ced-9 rad-54.L2 set-5 apc-1 B0205.1
dscc-1 hsr-9 adr-1 leo-1 C47E8.4 set-2 ztf-8 mcm-4 cdl-1 skp-1 mcm-7 spdl-1 lex-1 C50F2.2 top-2 dnsn-1 gon-4 dsh-2 ceh-83 gei-6 npp-6 F59E12.1 fcd-2 swsn-4 prp-8
rfc-3 isw-1 hrpf-2 F54D5.5 cyk-4 hcf-1 mbtr-1 scc-3 sdc-1 phf-10 rif-1.1 rgr-1 sut-6 lin-53 T07F8.4 lin-54 Y119C1A.1 mes-4 adr-2 smc-3 mrg-1 dom-3 let-49 gcn-2 cdc-5L
mys-1 top-1 bmk-1 set-24 swsn-2.2 cdk-1 athp-2 npp-3 pcn-1 dcr-1 kle-2 bub-3 F12F6.1 mcm-3 plk-1 capg-2 lag-1 cfp-1 hrpk-2 sgo-1 D2030.8 pri-1 C01G6.3 smgl-2 nyn-2
F36D3.1 syf-3 rpa-2 tag-65 orc-4 ctf-4 ergo-1 tim-1 npp-5 npp-8 set-21 T04H1.5 crn-1 eelo-1 clsp-1 emb-5 apr-1 ints-7 rbr-2 smc-4 stip-1 C49F5.6 mcd-1 mes-3 brf-1
thoc-2 sas-6 rbbp-5 swsn-9 swsn-7 ctr-9 evl-14 nrd-1 ung-1 htz-1 sna-2 tba-1 pole-1 swsn-6 dpy-26 zen-4 npp-21 ced-4 citk-2 ythc-2 ska-1 scc-1 bltp-2 kbp-2 npp-10
